miR-375-3p
Homo sapiens, LncTarD

Negatively regulated targets (1):
- CCAT1 (colon cancer associated transcript 1): Hepatocellular carcinoma, cancer progression(-); PMID 31681610
